# NIPA2

Organism: Homo sapiens
Source: miEAA, miRTarBase mature

microRNAs (24):
- hsa-miR-122-5p
- hsa-miR-1296-3p
- hsa-miR-205-5p
- hsa-miR-211-3p
- hsa-miR-218-5p
- hsa-miR-3134
- hsa-miR-3615
- hsa-miR-4270
- hsa-miR-4441
- hsa-miR-4450
- hsa-miR-4481
- hsa-miR-4534
- hsa-miR-4745-5p
- hsa-miR-491-5p
- hsa-miR-504-3p
- hsa-miR-5187-5p
- hsa-miR-6514-5p
- hsa-miR-6744-5p
- hsa-miR-6754-5p
- hsa-miR-6801-5p
- hsa-miR-6857-5p
- hsa-miR-769-3p
- hsa-miR-8082
- hsa-miR-92b-3p
